ferric iron binding (GO:0008199)
Danio rerio, FishEnrichr library GO Molecular Function 2018

Set type: genes annotated to a Gene Ontology molecular function

Genes (13):
acp5a, acp5b, fth1a, fth1b, fthl27, fthl28, fthl30, fthl31, fxn, LOC558816, miox, zgc:172145, zgc:56095
